Organism: Danio rerio
Source: FishEnrichr library Phenotype GeneRIF Predicted zscore
Set type: genes predicted for the term from their co-expression with genes already linked to it

Genes (77):
actn3a, ajuba, akt2, cav1, cd2ap, cdon, cemip2, cep290, col18a1a, col1a1b, col4a5, col4a6, creb3l2, dtnba, dusp6, elovl4b, enc3, ephb4b, fbn3, fezf2, fgfr2, flncb, frem1b, frem3, fzd2,
gatd3l, hs3st3l, iars1, itgav, jam3b, krt8, lama5, lamb1a, lum, macf1a, mdka, meis1b, myh10, mylpfa, myo18aa, myo1b, myo1cb, naca, ndrg1b, net1, notch3, ntn2, opn1lw1, opn1lw2, opn1sw2,
plod1a, plxnb2a.1, prnpa, ptch2, rab11a, rbp3, rho, rock2a, rpl5a, six3b, smyd1a, smyhc1, sox9a, tbx2b, tfap2a, tgfb3, tp63, vclb, vdac2, vgll4b, vsx1, vsx2, wls, yap1, ybx1,
zeb1b, znf503

Set: protein localization to adherens junction
